# Selegiline hydrochloride

Organism: Homo sapiens
Source: DSigDB
Evidence: approved drug, PubChem bioassay activity

Targets (2):
- MAOB (monoamine oxidase B)
- POLI (DNA polymerase iota): Potency 79.4328 uM
